Gene-disease associations from all sources, text mining included, DisGeNET
Organism: Homo sapiens
Each line gives the genes, then the name.

MDM2 -> Storiform-Pleomorphic Malignant Fibrous Histiocytoma
DGKZ -> Storm Syndrome
STIM1, ORAI1, CASQ1 -> Stormorken Syndrome
PHOX2A -> Strabismus fixus
FRA7G, GET1 -> Strabismus, Comitant
HOXD13, AMER1 -> Straight clavicles
DSG1 -> Streaks of hyperkeratosis along each finger onto the palm
NR5A1, KIF22 -> Streaky metaphyseal sclerosis
APC -> Streptococcal endocarditis
PLG, MYOM2 -> Streptococcal impetigo
PLG -> Streptococcal infection of skin
CD46 -> Streptococcal necrotizing fasciitis
TLR2, TLR9, TREM1 -> Streptococcal sepsis
HLA-C, TRBV20OR9-2 -> Streptococcal tonsillitis
CRP, ECT -> Stress Disorders, Traumatic, Acute
PTPRVP, SPESP1 -> Stress induced cardiomyopathy
ADRA2A, TCF21, CORO7 -> Stress induced hyperglycaemia
VHL -> Stress polycythemia
CASQ2, RYR2, CALM1, TECRL, ARVD3 -> Stress-induced polymorphic ventricular tachycardia
SDHA, SDHD, NADK2, SDHAF1 -> Stress/infection-induced lactic acidosis
PDE8B, PDE3B -> Striatal Degeneration, Autosomal Dominant
PDE10A -> Striatal T2 hyperintensity
DSG1, DSP, KRT1, IVL, KRT5 -> Striate palmoplantar keratoderma
ATP6 -> Striatonigral Degeneration, Infantile, Mitochondrial
MAGI1 -> Stricture obstruction
CD14, EPHB4, MSX2, TP53, JAM3 -> Stricture of bile duct
DOK7 -> Stridor, Congenital
IFNB1 -> Stroke co-occurrent with migraine
ACE, PLG, MMRN1 -> Stroke of undetermined etiology
VSX1, TGFBI, MATN4 -> Stromal Dystrophies, Corneal
PLAU -> Strongylida Infections
ADA, IL2RG, LIG4, TCN2, ZAP70 -> Structural Clinical Interview for DSM-III
PRR12 -> Structural brain abnormalities
NIPBL -> Structural cardiac defects
AEBP1, LMNA, ZMPSTE24, HACE1, MYH14 -> Structural foot deformity
BRAF, PCM1 -> Struma ovarii, malignant
FGFR3, PIK3CA -> Stucco keratosis
ATP2A2, NOS2, PLN, TNF, SMUG1 -> Stunned Myocardium
TRH, ADA -> Stupor
PDE5A -> Stuttering priapism
